Organism: Homo sapiens
Source: Enrichr library Orphanet Augmented 2021
Set type: genes associated with a disease
Resource: http://www.orphadata.org/

Genes (102):
ULK1, ATN1, SKI, MARK4, CIC, RAB11B, BTBD2, MTA1, ZNF865, ZDHHC8, MBD6, NCOR2, CBFA2T3, MGRN1, KCNC3, WIZ, FOXP4, PPP1R12C, EPN1, SETD1A, REPIN1, SETD1B, SRRM2, DOT1L, GRINA,
CARM1, AHDC1, TMEM94, ZNF777, NLGN2, PTPN23, BICRA, PRRC2A, PPP1R9B, UBALD1, ZMIZ1, DMPK, FBRS, SYVN1, RNF208, RAB11FIP3, INPPL1, SYMPK, ERF, TBKBP1, SAMD4B, ZNF579, CRTC1, ZNF385A, AP2A1,
TBC1D10B, PIP5K1C, RIPOR1, ZSWIM9, FBRSL1, PLPPR2, BAHCC1, SCAF1, ZFAND3, PKD1, TAOK2, PBX2, CHERP, CIZ1, GLIS2, ZNF768, DVL3, RABL6, UPF1, PRKACA, TSC2, SH2B1, SCRIB, MLLT1, MIDN,
PTOV1, BCORL1, ANO8, KMT2B, STRN4, RFX1, VPS37C, RERE, GSE1, LSM14B, PRR12, PACS2, KHSRP, FBXL19, CNOT3, ATXN2L, GSK3A, RAB40C, REXO1, BAG6, BAHD1, ARHGAP33, NACC1, ZNF213, TNRC18,
MED25, ZMIZ2

Set: Acute megakaryoblastic leukemia without Down syndrome ORPHA:329469
